Osteomyelitis
Homo sapiens, Enrichr library GeDiPNet 2023

Set type: genes associated with a disease
Resource: http://gedipnet.bicnirrh.res.in/

Genes (40):
NTRK1, CYBB, ZBTB46, CD79B, CD79A, ATL3, RETREG1, SLCO2A1, LPIN2, IL1RN, DNMT1, ATP7A, TCF3, SPTLC2, CTSK, IFNGR1, PGM3, HBB, IGHM, ACYP2, FLVCR1, NCF1, IGLL1, HPGD, LRRC8A,
MYNN, ANO5, NGF, BTK, STAT3, NCF2, BLNK, PLEKHM1, TCIRG1, PTCH1, CLCN7, FOXP3, PIK3R1, CYBA, ATL1
